Organism: Saccharomyces cerevisiae S288C
Source: Gene Ontology annotations
Aspect: cellular component
Evidence codes: IDA direct assay; IEA electronic annotation

Genes annotated directly (4):
- DNF2 (aminophospholipid-translocating P4-type ATPase DNF2): located in, IDA PMID:25378585; IEA
- DNF1 (aminophospholipid-translocating P4-type ATPase DNF1): located in, IDA PMID:25378585; IEA
- STE5 (Ste5p): located in, IDA PMID:9732267
- DNF3 (aminophospholipid-translocating P4-type ATPase DNF3): located in, IDA PMID:25378585

GO term: mating projection tip membrane
The portion of the plasma membrane surrounding a mating projection tip.
Identifier: GO:0070867
Synonyms: mating projection membrane fusion domain
Parent terms: is a plasma membrane of cell tip; part of mating projection tip; part of mating projection membrane
